Organism: Homo sapiens
Source: Gene Ontology annotations
Aspect: biological process
Evidence codes: IDA direct assay

Genes annotated directly (1):
- CYP4F3 (cytochrome P450 family 4 subfamily F member 3): involved in, IDA PMID:15364545

Further genes annotated to more specific terms (1):
ALOX12

GO term: lipoxin B4 metabolic process
The chemical reactions and pathways involving lipoxin B4. Lipoxin B4 is a C20 hydroxy fatty acid having (5S)-, (14R)- and (15S)-hydroxy groups as well as (6E)- (8Z)-, (10E)- and (12E)-double bonds.
Identifier: GO:2001304
Synonyms: lipoxin B4 metabolism; LXB4 metabolic process; LXB4 metabolism
Parent terms: is a long-chain fatty acid metabolic process; is a unsaturated fatty acid metabolic process; is a fatty acid derivative metabolic process
Child terms with annotated genes: lipoxin B4 biosynthetic process (1)
